Organism: Drosophila melanogaster
Source: Gene Ontology annotations
Aspect: molecular function
Evidence codes: IBA biological aspect of ancestor; IDA direct assay; IEA electronic annotation; ISS sequence or structural similarity

Genes annotated directly (1):
- SK: enables, IDA PMID:21957252; IEA; ISS; IBA

GO term: small conductance calcium-activated potassium channel activity
Enables the transmembrane transfer of potassium by a channel with a unit conductance of 2 to 20 picoSiemens that opens in response to stimulus by internal calcium ions. Small conductance calcium-activated potassium channels are more sensitive to calcium than are large conductance calcium-activated potassium channels. Transport by a channel involves catalysis of facilitated diffusion of a solute (by an energy-independent process) involving passage through a transmembrane aqueous pore or channel, without evidence for a carrier-mediated mechanism.
Identifier: GO:0016286
Synonyms: SK calcium-activated potassium channel activity; SK KCa channels; small conductance KCa channels
Parent terms: is a calcium-activated potassium channel activity
